Organism: Homo sapiens
Source: ChEA3, ARCHS4 co-expression library
Content: the 300 genes whose expression follows the factor's most closely across public RNA-seq samples

Co-expressed genes (300):
PRR5L, KCNK18, FTH1P22, MED9, HELB, MED28P1, TPH2, ZPR1P1, DPY19L2P2, OR9I1, GLB1L2, OR6C74, TRAJ28, PPP1R10P1, CD8A, OR1B1, SEMA4D, KLRD1, GSC2, DLEU1, TBC1D21, PIGQP1, ZNF788P, NPBWR1, B2M,
KLRC4-KLRK1, PTCD2P1, OR2T7, ALDH7A1P1, FEM1AP3, KCNN2, RILPL2, RIPOR2, OR5H3P, BLOC1S3, IL2RG, H2AC11, OR5AN1, TRGV2, KRT8P50, QTRT1, CLDN25, PCED1B, BCAS4, ZNF169, OR5BK1P, ARHGAP25, AMD1P3, TRAC, PRSS36,
GAPDHS, CTSW, TRAV29DV5, ZNF501, EED, OVOL2, GPR65, CD8B, IL16, LAT, KIAA2012, RASEF, POM121L1P, THADA, SLFN12L, OR11H2, TRBJ2-6, KRT18P61, ZNF791, MROH2B, CCDC125, TRAV3, CASP6, UBA52P5, TAS2R38,
ACOT11, REXO1L1P, KIR3DX1, TRBV29OR9-2, MAGEB6B, TC2N, CCL5, SLC24A5, IKZF3, TPRXL, IGFL4, ARHGAP15, CUL1P1, ID2, MFNG, SYNE1, TCAF2, GADL1, CD247, KLRK1, NHLRC3, CD3D, SFTPA3P, CD3E, USP4,
LURAP1, FAS, NFE2L1, METTL25, FUT2BP, APOBEC3G, TRAF3IP3, USP17L23, IRGM, SEPTIN14, ZNF670-ZNF695, SELPLG, ACSBG1, ZNF296, SEPTIN1, PCDHB1, PTPRC, CYB5R4, HLA-E, CDC42SE2, CLEC2B, PNPT1, TRBC2, PTPRCAP, SLC25A11,
RAD23B, SP140, SEPTIN7P7, WTIP, CA5B, OLA1P3, AP4S1, CTNNA1, CEP63, HDLBP, YWHAE, CFAP69, CA5A, OR13E1P, CD53, TSLIG3C, TIGIT, C5AR2, SLA2, CCDC136, PSMB9, SFI1, INO80C, FAM228B, PSMB8,
DAZAP2, TRAJ47, MTO1, SH2D2A, CST7, GNB1, KRI1, IGKV3OR2-5, NOD1, PYHIN1, CD3G, PATL2, LCK, RPL5P33, ZNF101, BIN2, HLA-L, WHAMMP3, FRG2KP, CPPED1, CD52, TAF8, ISG20, ZBTB8B, SCLY,
NKG7, MRPS21P2, HTN1, ITK, C2CD3, CDC42BPB, HCST, ZNF713, NIBAN3, MPV17L, LARP1, TMSB4XP2, SLC22A20P, TMEM105, FAM168B, USH1G, TMEM182, CPHL1P, IPO7, ZAP70, CD96, RHOH, CCDC122, SIT1, METTL21A,
CATSPERG, ZC3H12D, SLC25A45, CLTC, TOGARAM2, LAG3, GVINP1, ADGRD2, CD2, IL15, GALR1, PPP3R2, PVRIG, FBXO15, GTF2IP7, KLRF1, DNM1P46, IL32, KLHL26, STK17B, CD27, PKD1L2, HINFP, TMEM212, PRSS50,
ARHGDIB, CASP8, GZMA, SCART1, ACAP1, SP140L, ADAMTSL3, HNRNPA1P54, IL12RB1, TBC1D10C, EFCAB12, PPIAL4G, ASB3, SP110, LHFPL5, KPNB1, SLC26A8, MAP4, NTMT1, GANAB, PARP15, BTG1, MITD1, TRAF5, ZNF716,
EVL, SLC24A4, HENMT1, USHBP1, CYTIP, STK31, GTF2IP13, ICAM2, ABL1, LYPD5, KCNV1, ANKRD44, TREHP1, RCN1, CCR4, CD6, PPP5D1P, TRPV3, CHRM5, F2RL3, CFAP92, AFMID, LPAR5, TRIM22, ANKRD37,
CD28, NUGGC, SULT6B1, NACC1, FAM221A, TEX9, AGO3, SH2D1A, APP, FRK, NPFFR1, CYB5R5, RHOF, AKR1B15, EFCAB6, GMFG, TUBB, NLRC3, IGHV3-76, CYSLTR1, TRGC2, KIAA1328, ZNF774, MAP4K1, MLEC

Transcription factor: ZNF80 (zinc finger protein 80)
